# pyroglutamyl-peptidase activity

Organism: Mus musculus
Source: Gene Ontology annotations
Aspect: molecular function
Evidence codes: IEA electronic annotation

Catalysis of the release of the N-terminal pyroglutamyl group from a peptide or protein.

Genes annotated directly (2):
- Pgpep1 (pyroglutamyl-peptidase I): enables, IEA
- Trhde (TRH-degrading enzyme): enables, IEA

Identifier: GO:0016920
Parent terms: is a cysteine-type peptidase activity; is a omega peptidase activity
